geranyl diphosphate biosynthetic process
Rattus norvegicus, Gene Ontology annotations

The chemical reactions and pathways resulting in the formation of geranyl diphosphate.

Identifier: GO:0033384
Synonyms: geranyl diphosphate anabolism; geranyl diphosphate biosynthesis; geranyl diphosphate formation; geranyl diphosphate synthesis; geranyldiphosphate biosynthetic process
Parent terms: is a phospholipid biosynthetic process; is a terpenoid biosynthetic process; is a geranyl diphosphate metabolic process
Aspect: biological process
Evidence codes: IEA electronic annotation

Genes annotated directly (2):
- Fdps (farnesyl diphosphate synthase): involved in, IEA
- Ggps1 (geranylgeranyl diphosphate synthase 1): involved in, IEA
